Organism: Caenorhabditis elegans
Source: Gene Ontology annotations
Aspect: cellular component
Evidence codes: IBA biological aspect of ancestor; IEA electronic annotation; ISS sequence or structural similarity

Genes annotated directly (7):
- fis-2 (FIS1-related protein fis-2): is active in, IBA | located in, ISS; IEA
- fis-1 (FIS1-related protein fis-1): is active in, IBA | located in, ISS; IEA
- prx-11: is active in, IBA | located in, IEA; ISS PMID:12665560
- prx-12 (Peroxisome assembly protein 12): is active in, IBA | located in, IEA; ISS
- maoc-1 (MaoC-like domain-containing protein): located in, ISS PMID:20176933
- prx-10 (Peroxisome biogenesis factor 10;Tryptophan--tRNA ligase, mitochondrial): located in, IEA; ISS
- prx-13: is active in, IBA | located in, ISS; IEA

Genes annotated directly: located in, IEA (7):
- T25G12.13 (Rhodanese domain-containing protein)
- prx-14
- acs-22 (Very long-chain fatty acid transport protein;long-chain-fatty-acid--CoA ligase)
- ndx-8
- dhs-30 (Rhodanese domain-containing protein)
- prx-2 (RING-type E3 ubiquitin transferase (cysteine targeting))
- C32D5.11 (RING-type domain-containing protein)

Genes annotated directly: is active in, IBA | located in, IEA (4):
- pmp-1 (ABC transporter domain-containing protein)
- pmp-2
- pmp-4 (ABC transporter domain-containing protein)
- prx-3

Genes annotated directly: is active in, IBA (10):
acl-7, fard-1, hmgr-1, pmp-3, pmp-5, prx-1, prx-19, prx-5, prx-6, pxmp-4

Further genes annotated to more specific terms (1):
- spg-20 (Inheritance of peroxisomes protein 1)

GO term: peroxisomal membrane
The lipid bilayer surrounding a peroxisome.
Identifier: GO:0005778
Synonyms: peroxisome membrane
Parent terms: is a microbody membrane; part of peroxisome
Child terms with annotated genes: extrinsic component of intraperoxisomal membrane (1)
